Relations of Homo sapiens SLC26A9 in curated interaction databases, through Pathway Commons

SLC26A9 interacts with ATP4A (BioGRID) [PMID 17255364]; CFTR (IntAct) [PMID 28360110]; GOPC (IntAct) [PMID 28360110]; NHERF1 (IntAct) [PMID 28360110]; NHERF2 (IntAct) [PMID 28360110]; RNF123 (BioGRID) [PMID 29676528].